# diphthine methylesterase activity

Organism: Drosophila melanogaster
Source: Gene Ontology annotations
Aspect: molecular function
Evidence codes: IEA electronic annotation; ISS sequence or structural similarity

Catalysis of the reaction: diphthine methyl ester + H2O = diphthine + H+ + methanol.

Genes annotated directly (1):
- CG3184 (uncharacterized protein): enables, IEA; ISS

Identifier: GO:0061685
Parent terms: is a carboxylic ester hydrolase activity
